Ritscher-Schinzel Syndrome 4
Homo sapiens, Rat Genome Database disease ontology annotations

Characterized by a constellation of congenital anomalies, including dysmorphic craniofacial features and structural brain anomalies, such as Dandy-Walker malformation, hindbrain malformations, or agenesis of the corpus callosum, associated with global developmental delay and impaired intellectual development. Caused by heterozygous mutation in the DPYSL5 gene on chromosome 2p23. (OMIM)

Identifier: DOID:9007567
Synonyms: DPYSL5-RELATED DISORDER; RTSC4
Parent terms: is a Ritscher-Schinzel syndrome
Evidence codes: IAGP association of genotype and phenotype

Genes annotated directly (1):
- DPYSL5 (dihydropyrimidinase like 5): IAGP from ClinVar; IAGP from OMIM; IAGP from ClinVar PMID:25741868; 1 more
